Adrenal Cushing's syndrome
Homo sapiens, Enrichr library DisGeNET

Set type: genes associated with a disease
Resource: https://www.disgenet.org

Genes (50):
BGLAP, LEP, CYB5A, GIPR, CRH, TSC22D3, SST, FASN, CYP17A1, PRKAR1A, NR3C1, MEN1, SLC8A1, POMC, GIP, HTR4, HSD11B2, FH, POR, AVP, TXNIP, PDE8B, AGTR1, MC2R, HSD11B1,
CYP2B6, IL6, APC, CYP4F3, GSTA1, IGF2, CNC2, SP1, REN, ARMC5, KCNJ5, C1QL1, VWF, PRKACB, COASY, PRKACA, AGT, RNU1-1, MED7, GNAS, PDE11A, UTS2, APRT, BCOR, TXN
